# abnormal kidney medulla development

Organism: Mus musculus
Source: Mouse Genome Informatics, Mammalian Phenotype annotations of single-gene genotypes

anomaly in the differentiation of the inner portion of the kidney consisting of the renal pyramids

Genes whose perturbation gives this phenotype (2):
- Cdkn1c (cyclin dependent kinase inhibitor 1C): Cdkn1c<tm1Sje>/Cdkn1c<tm1Sje> PMID:9144284
- Ret (ret proto-oncogene): Ret<tm11(RET)Jmi>/Ret<tm11(RET)Jmi> PMID:16452504

Identifier: MP:0003613
Synonyms: abnormal renal medulla development
Parent terms: is a abnormal kidney development; is a abnormal kidney medulla morphology
